TAL1-20887958-HPC-7-MOUSE
Mus musculus (genes given as human orthologs), Harmonizome dataset ChEA Transcription Factor Binding Site Profiles

Study: PMID:20887958
Set type: transcription factor binding site profile
Association: gene-transcription factor binding site profile associations from low-throughput or high-throughput transcription factor functional studies
Measurement: association by data aggregation

Genes (1952):
AACS, AARS2, ABCC1, ABCC4, ABHD11, ABHD15, ABHD16A, ABHD17B, ABHD2, ABI2, ABI3, ABL2, ACAD10, ACAP3, ACBD6, ACHE, ACKR2, ACLY, ACOD1, ACOT4, ACOT7, ACTB, ACTG1, ACTR8, ACVR1B,
ADAM10, ADAMTS4, ADAT1, ADD1, ADD2, ADGRE4P, ADGRG1, ADGRG3, ADIPOR1, ADPGK, AFG2A, AFG3L1P, AGAP2, AGBL5, AGFG1, AGPAT1, AGPAT5, AHDC1, AIP, AIRN, AK8, AKAP3, AKAP8L, AKAP9, AKIP1,
AKR7A2, ALDH16A1, ALDH9A1, ALG1, ALG11, ALG14, ANAPC11, ANAPC13, ANAPC4, ANKH, ANKHD1, ANKRA2, ANKRD13A, ANKRD13C, ANKRD16, ANKRD17, ANKRD27, ANKRD37, ANKRD9, ANO7, ANTKMT, AP2A2, AP3B1, AP5M1, AP5S1,
APBB3, APC, APIP, APOE, APOL6, ARF6, ARFGAP1, ARHGAP39, ARHGDIA, ARHGEF1, ARHGEF2, ARID1B, ARID2, ARID3B, ARID5A, ARL1, ARL15, ARL4A, ARL5B, ARL6IP6, ARL8A, ARL8B, ARMC5, ARMC9, ARPC1B,
ARPC2, ARPC5, ARPC5L, ARRB1, ARRB2, ARRDC3, ARVCF, ASB1, ASB6, ASIC4, ASIP, ASTL, ASXL2, ATAD2B, ATF1, ATF2, ATF4, ATG16L1, ATG4C, ATG4D, ATIC, ATP11B, ATP13A1, ATP13A2, ATP2A3,
ATP5F1A, ATP5F1B, ATP5MC3, ATP6V0A2, ATP6V0C, ATP6V0E1, ATP6V1C1, ATP6V1G2, ATP7A, ATPAF1, ATPSCKMT, ATRAID, ATXN2, AUNIP, AUP1, AVEN, AXIN1, B2M, B3GNT7, B4GALT3, B9D2, BAG6, BAHCC1, BAIAP2, BANP,
BAX, BBS10, BCCIP, BCLAF1, BCO2, BEND4, BFAR, BICDL1, BIN3, BIRC5, BIRC6, BIVM, BKGD, BLOC1S1, BLOC1S4, BMP8A, BMPR2, BNC1, BNIP1, BNIP5, BOLA1, BOLA3, BPGM, BRCA1, BRCA2,
BRICD5, BRPF3, BSG, BTAF1, BTBD1, BTG1, BTG2, BTNL9, BYSL, BZW1, C11orf58, C11orf71, C12orf56, C12orf60, C12orf71, C14orf119, C19orf44, C1D, C1orf35, C1orf74, C2CD3, C2orf76, C5orf24, C6orf120, C6orf62,
C6orf89, C7orf25, C9orf40, CA9, CAB39, CABCOCO1, CABP1, CAGE1, CALM1, CALML4, CALR, CAMK2G, CAMKK2, CAP2, CAPN10, CAPN13, CAPN15, CAPRIN1, CAPZA1, CAPZA2, CARD10, CASP3, CATSPERD, CATSPERG, CBFA2T3,
CBX1, CBX3, CCDC112, CCDC127, CCDC137, CCDC183, CCDC30, CCDC51, CCDC57, CCDC59, CCDC71L, CCDC78, CCDC9, CCL7, CCM2, CCNC, CCND3, CCNG2, CCNL2, CCNT2, CCR10, CCR7, CCRL2, CCT3, CCT4,
CCT7, CD164, CD244, CD28, CD34, CD38, CD48, CD63, CD81, CD84, CDC20, CDC37L1, CDC42SE1, CDCP2, CDH5, CDHR4, CDK10, CDK12, CDK17, CDK4, CDK6, CDKN1A, CDKN2D, CDT1, CEACAM19,
CEBPA, CEBPE, CELA1, CEP68, CEP70, CEP83, CEP95, CERS2, CERS4, CERS6, CERT1, CFAP45, CFAP70, CFL1, CFLAR, CGGBP1, CHAF1A, CHCHD1, CHCHD7, CHD1, CHEK2, CHKA, CHMP5, CHMP6, CHPF,
CHRAC1, CHST12, CIC, CILK1, CIRBP, CITED2, CKLF, CKS2, CLASP1, CLCN4, CLEC11A, CLEC1A, CLEC4D, CLEC4G, CLEC5A, CLHC1, CLIC1, CLINT1, CLK2, CLK4, CLN5, CLP1, CLPP, CLTA, CLUH,
CMTM6, CMTM7, CNBP, CNIH4, CNN2, CNN3, CNOT8, CNOT9, CNR2, CNST, COA8, COASY, COG8, COLQ, COMMD9, COMTD1, COP1, COPA, COPB2, COPG1, COPS7B, COPS9, COPZ1, COQ9, CORO7,
COX11, COX17, COX20, COX4I1, COX5A, CPA6, CPEB2, CPT1A, CPT2, CRACR2A, CRAMP1, CREB1, CREB3, CREBZF, CREG1, CREG2, CRK, CRYBA4, CRYBB1, CS, CSF1R, CSF2RB, CSNK2B, CSRP1, CSTF2,
CTNNB1, CTSB, CTSE, CUL7, CUTA, CUTC, CWF19L1, CXCR3, CXCR4, CXXC5, CYP20A1, CYREN, CYTH4, D2HGDH, DAPK3, DARS1, DARS2, DAZAP1, DBNL, DCAF13, DCAF17, DCAF8, DCAKD, DCK, DCLRE1B,
DCP1B, DCT, DDAH2, DDIT3, DDIT4, DDR2, DDX11, DDX39A, DDX39B, DDX3X, DDX41, DDX5, DDX52, DDX54, DDX55, DDX59, DDX6, DEF6, DELE1, DENND2C, DENND4B, DENND4C, DENND6A, DEPDC1B, DHCR24,
DHRS11, DHRS3, DHTKD1, DHX16, DIAPH1, DIXDC1, DMAC2L, DMXL1, DNAAF1, DNAAF19, DNAJA2, DNAJA3, DNAJB1, DNAJB8, DNAJB9, DNAJC5, DNM2, DNTT, DOCK3, DOCK8, DOHH, DOK2, DPH7, DPM1, DPP9,
DR1, DRC8, DSCC1, DTWD1, DTX2, DUS3L, DUSP1, DUSP2, DUSP28, DUSP4, DUSP5, DUSP6, DXO, DYNC1H1, DYNLL1, DYNLT1, DYNLT4, DYRK3, EAF1, EBAG9, ECI1, EDC4, EDEM3, EEF1A1, EEF1B2,
EEF2, EFCAB14, EFCC1, EGFL7, EGR1, EHD2, EIF1, EIF2A, EIF2B3, EIF3B, EIF3J, EIF4A1, EIF4A2, EIF4E2, EIF4ENIF1, EIF5, EIF5B, ELAC2, ELF1, ELK3, ELK4, ELMO1, ELP2, EMC7, EMILIN1,
EML4, EMP3, ENC1, ENOPH1, ENY2, EP300, EPB41L4A, EPHA1, EPHB2, EPN1, EPOR, EPRS1, ERAP1, ERBB3, ERCC6L2, ERGIC1, ERP27, ERRFI1, ESAM, ESYT2, ETFB, ETFRF1, ETNK1, ETV3, ETV6,
EWSR1, EXO5, EXOC7, EXOSC3, EXOSC6, EXOSC7, EZH1, F11R, F2RL2, F2RL3, FAAP20, FABP12, FADD, FADS2, FAF1, FAM117A, FAM120B, FAM133B, FAM181B, FAM43A, FAM53C, FAM8A1, FANCE, FANCF, FANCM,
FARSA, FAU, FBL, FBXL14, FBXL22, FBXL8, FBXO22, FBXO30, FBXO42, FBXO46, FBXW2, FCMR, FEM1A, FERMT3, FGFR1OP2, FHL3, FKBP1A, FKBP8, FLJ22184, FLNC, FLOT1, FMNL1, FNDC5, FNDC8, FNIP1,
FOS, FOSL2, FRAT2, FRMD8, FTH1, FTL, FUBP1, FURIN, FUS, FUT7, FUT8, FXR2, G3BP1, GADD45B, GADD45G, GALNS, GANC, GARIN5A, GARS1, GAS5, GAS7, GATA2, GBX2, GCHFR, GCNT1,
GDI1, GEM, GEMIN6, GFOD1, GFPT1, GGNBP2, GIGYF2, GIMAP1, GIMAP6, GIN1, GIPC1, GIT1, GLO1, GLP1R, GLRX3, GLUL, GMPPA, GNA11, GNA13, GNB1L, GNPAT, GORAB, GORASP2, GP1BA, GP9,
GPATCH2L, GPBAR1, GPBP1L1, GPR26, GPSM3, GPX1, GPX4, GRAP2, GRPEL1, GSK3B, GTF2A2, GTF2B, GTF2F1, GTF2H3, GTF2H4, GTF2H5, GTF2IRD2, GTPBP2, H1-0, H1-1, H1-2, H1-3, H1-4, H1-5, H2AC12,
H2AC13, H2AC20, H2AX, H2BP2, H3-3B, H3C1, H3C6, H3C7, H4C12, H4C14, H4C16, H4C2, H4C3, H4C4, H4C6, H4C8, H4C9, HAAO, HACD2, HAL, HAPSTR1, HARS2, HAUS5, HAVCR2, HCFC1R1,
HCFC2, HCST, HDAC3, HDHD2, HEMGN, HEMK2, HERC2, HERPUD1, HES6, HEXIM1, HEXIM2, HGH1, HHEX, HIBCH, HIF1A, HIF1AN, HILPDA, HINT1, HJURP, HLA-A, HLA-DOB, HM13, HMG20A, HMGA1, HMGB2,
HMOX2, HNRNPA0, HNRNPA2B1, HNRNPH1, HNRNPH3, HNRNPL, HNRNPUL2, HOMER3, HRH2, HSF1, HSP90AB1, HSPA12B, HSPA1B, HSPA4, HSPA5, HSPA8, HSPB9, HSPBP1, HSPE1, HTR2A, HYI, HYPK, ICA1, ICAM2, IER2,
IER3, IER5, IFNAR1, IFNGR2, IFT20, IGFBP4, IKZF1, IL10RA, IL17RA, IL18RAP, IL1R1, IL33R, IL40, IL6R, ILF2, IMMT, IMP3, IMPDH2, ING1, ING5, INKA1, INO80C, INPP5D, INSIG1, INTS6L,
INTS7, IPO7, IRAG2, IRF2, IRF2BP2, ISCU, ITGA5, ITGAL, ITGB1, ITGB2, ITGB3, ITLN1, ITPR1, ITPRID2, IVNS1ABP, IZUMO4, JAG2, JAGN1, JAK1, JAK3, JTB, JUN, JUNB, JUND, KATNIP,
KBTBD4, KBTBD7, KCNC1, KCNJ14, KCNN1, KCTD20, KDELR2, KDM5A, KDM5B, KEAP1, KHDC4, KIAA0232, KIAA0319L, KICS2, KIF17, KIF21B, KIF22, KIRREL2, KISS1R, KIT, KLC1, KLC2, KLF6, KLHDC1, KLHDC3,
KLHL12, KLHL21, KLHL22, KLHL27, KLHL42, KLHL9, KMT2E, KNTC1, KPNA1, KRCC1, KRTCAP2, LAPTM4A, LAPTM5, LARP4, LATS1, LBH, LDHA, LDLR, LDOC1, LENG8, LENG9, LEPROT, LFNG, LGTN, LHX2,
LIAS, LIMD2, LIMS1, LIN9, LIPT1, LIPT2, LIX1, LKAAEAR1, LMNB2, LOC100129361, LOC100505767, LOC101928991, LONP1, LPAR5, LPCAT2, LPGAT1, LPIN1, LPIN2, LPO, LPXN, LRP8, LRRC24, LRRC41, LRRC59, LRRC8B,
LRRFIP2, LSM1, LSM2, LSM4, LSS, LST1, LTA, LTB, LTC4S, LUC7L, LUZP1, LYAR, LYL1, LYN, LYRM2, LZTS3, MAF1, MAFB, MAFK, MALAT1, MALSU1, MAN2A1, MAP1LC3B, MAP2K2, MAP2K3,
MAP2K7, MAP3K14, MAP3K2, MAP3K5, MAP3K6, MAP4K2, MAP4K4, MAPDA, MAPK14, MAPK1IP1L, MARCKSL1, MARS2, MATN1, MATR3, MBNL1, MCEE, MCFD2, MCL1, MCM3AP, MCM6, MCOLN1, MCPH1, MCRIP2, MCTS2, MCU,
MDC1, MDH2, MEAF6, MED20, MED21, MED29, MEF2D, MEMO1, METTL18, METTL21A, MEX3B, MFSD11, MGAT1, MGAT2, MGAT4B, MGAT5, MGME1, MGST2, MIB1, MICALL2, MICOS13, MICU3, MIDN, MIOS, MIR142,
MIR191, MIR21, MIR219A1, MIR23A, MIR26B, MIR339, MIR423, MIR511, MIR7-2, MIR762, MKNK2, MLLT10, MLLT11, MMD, MNT, MOB1A, MOB1B, MOB4, MOGS, MON1B, MORC3, MPC1, MPC2, MPG, MPHOSPH8,
MPO, MPZ, MRE11, MRGBP, MRM3, MROH7, MRPL1, MRPL12, MRPL2, MRPL23, MRPL28, MRPL30, MRPL37, MRPL38, MRPL4, MRPL44, MRPL52, MRPL53, MRPL57, MRPL58, MRPS10, MRPS14, MRPS15, MRPS23, MRPS24,
MRPS27, MRPS31, MRPS34, MRPS35, MRPS7, MS4A2, MSANTD1, MSH2, MSH6, MSL1, MSTO1, MTA2, MTA3, MTCH2, MTDH, MTF1, MTF2, MTFMT, MTG1, MTG2, MTIF2, MTMR2, MTNAP1, MTRFR, MYADM,
MYBBP1A, MYCN, MYD88, MYH3, MYL12B, MYL6B, MYLIP, MYO1C, MYO1F, NAA20, NAA60, NAA80, NAB2, NACA, NADK, NARS2, NAV1, NAXD, NCAPD2, NCBP1, NCEH1, NCOA3, NCOA4, NDE1, NDFIP1,
NDUFA11, NDUFA6, NDUFA7, NDUFAF7, NDUFB10, NDUFB2, NDUFB3, NDUFB6, NDUFB9, NDUFC1, NDUFS7, NDUFS8, NEAT1, NEIL2, NEK2, NEURL3, NEURL4, NFE2, NFIX, NFKBID, NFKBIE, NFKBIL1, NFU1, NGLY1, NHERF1,
NHLRC4, NINJ1, NIPSNAP2, NISCH, NME6, NME7, NMNAT3, NOCT, NODAL, NOL10, NOL12, NOMO1, NOP10, NOP2, NOP56, NOP58, NOPCHAP1, NOS3, NOTCH2, NR1H4, NRBP2, NSL1, NSMCE1, NSUN2, NT5C2,
NT5DC3, NTAQ1, NUBP1, NUCKS1, NUCLEOLIN, NUDCD2, NUDT1, NUDT16L1, NUDT9, NUFIP2, NUMA1, NUP188, NUP37, NUP50, NUP93, NUTF2, NXF1, OARD1, OASL, OAZ2, OBSCN, OCEL1, ODAD1, ODC1, ODF2L,
ODF4, OLFML2B, OPA3, OPTC, OR10X1, OR4E2, OR51B6, OR52D1, OR6K2, ORAI2, ORAI3, ORC6, ORMDL1, ORMDL3, OSBPL8, OSTM1, OTUD4, P2RX1, P2RY14, PABIR1, PACC1, PADI1, PADI3, PAF1, PAIP2,
PAK4, PALLD, PALM, PAN3, PANK2, PAPSS1, PAQR7, PAQR8, PARP1, PARP16, PARVB, PATL2, PATZ1, PAX6, PBRM1, PBX1, PCBD2, PCBP1, PCBP2, PCIF1, PCNA, PCNX3, PCSK7, PDCD1, PDCD11,
PDCD7, PDCL3, PDE10A, PDGFRB, PDIA3, PDIA6, PDLIM2, PDPK1, PDRG1, PDSS1, PDSS2, PECR, PEG10, PELI1, PET117, PEX16, PF4, PFDN2, PFKM, PFN1, PFN3, PGAP3, PGAP4, PGP, PHAF1,
PHETA2, PHKB, PHLDA1, PHYKPL, PI16, PIDD1, PIGG, PIGM, PIGV, PIH1D1, PIK3C2B, PIK3R3, PIKFYVE, PIM1, PIP5K1A, PIP5K1C, PISD, PITHD1, PITPNA, PITPNB, PITRM1, PKD1, PKDCC, PKDREJ, PKMYT1,
PLD4, PLEKHA4, PLIN4, PLPBP, PLSCR1, PLSCR2, PLSCR3, PML, PMPCA, PMS2, PNN, PNPLA7, PNRC2, POGLUT2, POGLUT3, POLDIP2, POLDIP3, POLE3, POLR2B, POLR2E, POLR3E, POLR3K, POMP, POMT1, POR,
POU2AF1, PPA2, PPAN, PPIA, PPID, PPIF, PPM1B, PPM1G, PPP1R10, PPP1R12A, PPP1R14B, PPP1R15B, PPP1R16B, PPP1R18, PPP1R7, PPP1R9B, PPP2CA, PPP2R1A, PPP3CA, PPP6R1, PRDX1, PRDX2, PRELID1, PREPL, PRKCE,
PRKDC, PRKRIP1, PRMT7, PRNP, PRORP, PRP4K, PRPF19, PRPF4, PRR13, PRR14L, PRR3, PRR7, PRRC2A, PSEN1, PSMA6, PSMB3, PSMC6, PSMD11, PSMD12, PSMD13, PSMD2, PSMD7, PSME3, PSME4, PSTPIP1,
PTAFR, PTAR1, PTBP1, PTCRA, PTDSS1, PTEN, PTGDS, PTGES3, PTGIR, PTGR2, PTGS1, PTMA, PTP4A2, PTPA, PTPN1, PTPN7, PTPN9, PTPRE, PUF60, PURA, PURB, PUS1, PWWP2A, PXMP2, PYGO2,
RAB11FIP3, RAB18, RAB19, RAB26, RAB33B, RAB35, RAB38, RAB3GAP1, RAB40B, RAB5A, RAB5IF, RABEP2, RABIF, RABL3, RACK1, RAD1, RAD51D, RAD9A, RALY, RAN, RANBP2, RAPGEF6, RARS2, RASAL1, RASSF4,
RAVER1, RBBP5, RBM25, RBM27, RBM38, RBP2, RBPMS2, RC3H1, RCBTB2, RCC1, RCN2, RCN3, RCOR2, RDH13, RDH14, RDM1, REC114, REC8, RELB, RELCH, RELT, RESF1, RETREG2, RFK, RFT1,
RGL2, RGS1, RGS2, RHAG, RHBDD3, RHBDL1, RHOB, RHOT1, RIOK2, RIPOR1, RLBP1, RNASE4, RNASEH1, RNF103, RNF135, RNF166, RNF170, RNF180, RNF19B, RNF224, RNF34, RNF4, RNF8, RNFT1, RNPS1,
RNU11, RNU12, RNU7-1, ROCK2, ROMO1, RPE, RPL10, RPL10A, RPL11, RPL12, RPL13, RPL14, RPL17, RPL18, RPL19, RPL26, RPL27, RPL27A, RPL28, RPL3, RPL31, RPL35A, RPL36, RPL37A, RPL4,
RPL41, RPL6, RPL7A, RPL8, RPLP0, RPLP2, RPP25, RPS10, RPS12, RPS14, RPS15, RPS17, RPS18, RPS19, RPS20, RPS21, RPS23, RPS25, RPS26, RPS27, RPS3, RPS5, RPS6, RPS6KL1, RPS7,
RPS9, RPSA, RPUSD4, RRAGA, RRAGC, RRN3, RRP1, RSBN1L, RSRC1, RTF1, RTKN, RUMY1, RUNX3, RXRB, S100A1, S1PR4, S1PR5, SAFB, SAMD14, SAP130, SAPCD1, SAR1A, SARAF, SAXO5, SAXO6,
SCAF1, SCAF8, SCAI, SCAMP2, SCAMP3, SCAMP4, SCAMP5, SCARNA2, SCD5, SCLY, SCUBE1, SDCBP, SDCCAG8, SDF4, SDHAF1, SEC22C, SEC23IP, SEC62, SECISBP2, SELENOK, SELENOO, SELENOS, SELENOT, SELENOW, SENP3,
SEPHS2, SEPTIN11, SEPTIN2, SEPTIN9, SERBP1, SERF1A, SERF2, SERGEF, SERPINB12, SERTAD1, SESN1, SET, SETD4, SETD5, SF3A2, SF3A3, SF3B5, SFPQ, SFT2D1, SFT2D3, SGCB, SGF29, SGIP1, SGO2, SH2B1,
SH3BGRL3, SHANK3, SHROOM3, SIK3, SIKE1, SIN3B, SKP1, SLA2, SLAIN2, SLC11A1, SLC12A7, SLC16A1, SLC18A2, SLC19A2, SLC20A1, SLC20A2, SLC25A1, SLC25A39, SLC25A4, SLC25A44, SLC25A45, SLC26A11, SLC2A1, SLC30A1, SLC30A6,
SLC30A9, SLC32A1, SLC35B2, SLC35B4, SLC35D3, SLC35E1, SLC35E2A, SLC35F5, SLC35G6, SLC36A3, SLC37A4, SLC39A1, SLC39A9, SLC41A3, SLC52A1, SLC61A1, SLC7A6, SLC9A1, SLC9D1, SLCO4A1, SLF2, SLFN14, SLIRP, SLTM, SLX4,
SMARCC1, SMARCC2, SMARCD1, SMC3, SMC6, SMCR8, SMG1, SMG5, SMG6, SMG9, SMIM15, SMIM5, SMO, SMTNL2, SNAPC5, SNAPIN, SNHG1, SNHG10, SNHG3, SNHG7, SNIP1, SNN, SNORA16A, SNORA17A, SNORA24,
SNORA65, SNORA68, SNORA78, SNORA7A, SNORD104, SNORD32A, SNORD43, SNORD45C, SNORD52, SNORD55, SNORD88A, SNRNP35, SNRPG, SNTA1, SNUPN, SOCS4, SOD2, SON, SOS2, SOX4, SPI1, SPNS1, SPNS2, SPO11, SPRED1,
SPTA1, SPTAN1, SPTSSA, SREBF2, SRL, SRP19, SRP9, SRRM2, SRSF1, SRSF10, SRSF3, SRSF5, SRSF6, SSBP1, SSC4D, SSH1, SSMEM1, SSU72, ST7L, STARD7, STAT3, STAT4, STIMATE, STIP1, STK11,
STK16, STK25, STK38, STK4, STK40, STMN1, STRADB, STRAP, STUM, STX4, STX6, SUCNR1, SUGP1, SUGP2, SUMF2, SUMO3, SUPT3H, SWAP70, SYDE2, SYPL1, SYPL2, TAB1, TACC3, TACO1, TAF12,
TAF13, TAF1D, TAF5, TAGLN2, TAL1, TANK, TAOK3, TAS1R1, TATDN2, TAX1BP1, TAX1BP3, TBC1D1, TBC1D10A, TBC1D13, TBC1D19, TBC1D22A, TBC1D30, TBC1D9B, TBCC, TBP, TCAM1P, TCP1, TDP2, TECR, TEKT2,
TESMIN, TESPA1, TEX9, TFAP4, TFEB, TFR2, TFRC, TGFB1, TGFBR1, THADA, THAP1, THAP6, THAP7, THOC1, THOC5, THUMPD3, TIMM29, TIMM8B, TIPE1, TIPIN, TIPRL, TKT, TLE2, TLNRD1, TM2D2,
TM9SF2, TMA7, TMC4, TMC8, TMCO1, TMCO4, TMED9, TMEM107, TMEM123, TMEM129, TMEM135, TMEM14A, TMEM175, TMEM177, TMEM179B, TMEM184A, TMEM185B, TMEM203, TMEM223, TMEM253, TMEM268, TMEM60, TMEM70, TMEM80, TMEM9,
TMSB10, TMSB4X, TMX1, TNFRSF11B, TNFRSF12A, TNFRSF21, TNFSF9, TNIK, TNK1, TNNT1, TNRC6B, TNRC6C, TOB1, TOMM6, TOPBP1, TOR1AIP2, TOR1B, TOR4A, TOX2, TOX4, TP53BP2, TPD52L1, TPM4, TPP1, TPP2,
TPR, TPST2, TRAPPC6A, TRAPPC9, TREM1, TREML1, TREML2, TRIM27, TRIM28, TRIM35, TRIM41, TRIM8, TRMT10A, TRMT10C, TRMT1L, TRMT2A, TRMT44, TRRAP, TSC22D2, TSLIG2, TSPAN32, TSPO2, TTC1, TTC19, TTC23,
TTC27, TTC32, TTC39A, TTC7A, TTYH2, TUBA1C, TUBA4A, TUBA8, TUBB, TUBB4A, TUBB4B, TUBGCP4, TUT1, TXNL4A, TXNRD1, TYMP, TYW1, U2AF1, UAP1L1, UBA52, UBA7, UBASH3A, UBB, UBC, UBE2D3,
UBE2F, UBE2G1, UBE2G2, UBE2M, UBE2N, UBE2Q2, UBE2S, UBE2T, UBL7, UBN1, UBR4, UBR7, UBTD2, UBXN11, UBXN2A, UCHL5, UCP2, UEVLD, UFSP1, UGCG, UGT1A1, UHRF2, UNC119, UNC45B, UNC50,
UPF3A, UPP1, UQCC3, UQCC4, UQCR11, UQCRQ, URB2, USF1, USO1, USP10, USP11, USP24, USP33, USP39, USP4, USP40, USP5, USP54, USP8, USPL1, UTP14C, UTP23, UTP4, VAMP4, VAMP8,
VARS1, VASP, VAV1, VCL, VDAC1, VDAC2, VEGFB, VIM, VMP1, VPREB1, VPS52, VWA1, WASF2, WASHC4, WBP2, WDR19, WDR24, WDR43, WDR5, WDR75, WDR90, WIPI2, WIZ, WNK4, XKR7,
XPO1, XPO5, XPOT, XRCC6, XRN2, XRRA1, XTBD1, YIPF3, YIPF4, YJU2B, YOD1, YRDC, YTHDC1, YWHAH, YY1, ZBED4, ZBTB11, ZBTB14, ZBTB3, ZBTB41, ZBTB44, ZBTB9, ZC3H15, ZC3H6, ZC3H7A,
ZCCHC2, ZCCHC7, ZCWPW1, ZDHHC24, ZDHHC4, ZFAND3, ZFAND5, ZFAT, ZFC3H1, ZFP1, ZFP3, ZFP36, ZFP36L2, ZFPM1, ZMAT5, ZMYM6, ZNF143, ZNF148, ZNF184, ZNF207, ZNF208, ZNF22, ZNF296, ZNF318, ZNF341,
ZNF346, ZNF397, ZNF414, ZNF428, ZNF451, ZNF48, ZNF574, ZNF592, ZNF623, ZNF638, ZNF655, ZNF665, ZNF688, ZNF692, ZNF740, ZNF76, ZNF784, ZNF830, ZNRF4, ZPR1, ZRSR2P1, ZSCAN10, ZSCAN2, ZSCAN25, ZSWIM3,
ZYX, ZZZ3
